PROSTATE GLAND
Homo sapiens, Enrichr library TISSUES Curated 2025

Set type: genes or proteins expressed in a tissue or cell type
Resource: https://tissues.jensenlab.org/Search

Genes (458):
A2M, ABCB5, ABHD17A, ACP3, ACTG2, ADAMTSL1, ADCK5, ADGRG1, ADRA1A, ADRA1D, ADRB2, AGBL1, AIF1, AIG1, AKR1C2, AKR1C3, AKT1S1, ALDH3B1, ALG5, ALS2CL, ANKMY2, ANKRD23, ANKRD36B, ANO4, ANTXR1,
ANXA2, AP3M1, AREG, ARG2, ARHGAP27, ARHGEF10, ARHGEF12, ARHGEF26, ARMC10, ARPC4-TTLL3, ASXL1, ATG4A, ATL1, ATP2C2, ATP5MK, ATP6AP2, ATRIP, AURKAIP1, AZGP1, BCAP29, BCL9L, BLVRA, BMPR1B, BMX, BPNT1,
BSDC1, BSPRY, CALML4, CARHSP1, CBFA2T2, CCDC12, CCDC186, CCDC40, CCNG1, CELA2A, CELA3A, CENPP, CGAS, CHD1L, CHMP4B, CKS1B, CLDN5, CLIP4, CMPK2, CMTM6, CNOT7, COA7, COMMD4, COX17, COX20,
COX7A2L, CPAMD8, CPNE4, CS, CSTB, CSTF3, CTNNA1, CTRB2, CTSF, CTSL, CTSZ, CUL2, CWF19L2, CXCL10, CYP4F22, DAZAP1, DCBLD2, DDI2, DDX52, DGKE, DHX15, DMPK, DNAAF19, DNAJC25, DPP4,
DPY19L3, DUOXA1, EBPL, EDNRB, EIF5AL1, ELOVL7, ENDOV, ENPP3, EPHX2, EPS8L2, ERGIC2, ERLIN2, ESR2, ETAA1, F3, FAM149B1, FAM162A, FAM24B, FCER1A, FGF8, FHOD1, FKBP15, FOLH1, FSCN3, FTH1,
G3BP1, GABPB1, GAPT, GCNT2, GIMAP2, GLIPR2, GLT8D2, GNAQ, GOLPH3, GPR157, GPS1, GPX2, GRB7, GRINA, GRIPAP1, GRK5, GRSF1, GTF2B, HAS3, HDGFL1, HECTD3, HEXIM2, HGD, HINT1, HNMT,
HOXB13, HPGD, HPSE2, HS3ST1, HSD17B2, HSD17B6, HSPBAP1, IFIT1, IFNGR1, IKBIP, IL11, IL13RA2, IL17RE, ILDR1, INPP4B, IRX4, ITGA4, ITPRID2, IWS1, KANSL1L, KAT7, KBTBD6, KCNN4, KGD4, KLC4,
KLK11, KLK2, KLK6, KLKB1, KRT80, LCP2, LEPROT, LGALS8, LIG4, LNX1, LOC100288966, LRATD1, LRFN4, LRIG3, LTF, LUM, LZTS2, MAGEA3, MANEAL, MAP7D3, MARVELD3, MBD1, MED20, MED31, MFSD1,
MGST1, MICAL2, MICOS10-NBL1, MILR1, MLLT10, MON2, MRPS18A, MRRF, MSMB, MSMP, MT1H, MTBP, MTREX, MUC6, MYL2, NAA38, NDUFA3, NEDD4L, NKX3-1, NOG, NPPA, NR2C2, NSUN3, NT5C3A, NTF4,
NUDT16L1, ODF2L, OR51E1, OR51E2, ORAI1, ORMDL2, OTUD7B, OTULIN, P2RX2, P2RY12, PAFAH2, PAK1IP1, PAXIP1, PCDHB13, PDE11A, PDE5A, PDE9A, PDGFC, PDK2, PEF1, PFDN2, PFDN4, PFKP, PHC2, PHETA1,
PHF19, PIGB, PIH1D2, PIK3C2G, PIN4, PLA2G2A, PLEKHM3, PLPP1, PNMA1, PNRC2, POTEE, PPIB, PPM1M, PPP1R3F, PPT1, PRAC1, PRELID2, PRLR, PRNP, PROSER3, PRSS58, PRSS8, PSMA1, PSMC1, PTGDS,
PTN, PTPRG, PUS10, PUS7L, QTGAL, RAB27B, RAB37, RABIF, RANBP9, RANGRF, RARRES2, RASL12, RASSF6, RBM25, RBM28, RBM44, RBPMS2, RCAN3, RDH11, RET, RLN1, RLN2, RNASE1, RNASEK, RNF14,
RNF144B, RPL21, RPL31, RPL35, RPL41, RPLP2, RPS11, RPS17, RPS26, RPS28, RSRC1, S100A4, S100Z, SACK1H, SAMD12, SARNP, SAXO6, SCAF11, SCAMP1, SCAPER, SCARB1, SDF4, SEL1L3, SEMG1, SERBP1,
SERPINB5, SFXN1, SH2D4A, SHARPIN, SHISA3, SIKE1, SIRT1, SLA2, SLC10A7, SLC16A10, SLC25A27, SLC25A3, SLC25A45, SLC26A2, SLC2A4RG, SLC2A5, SLC39A2, SLC44A4, SLC45A3, SLC4A4, SLCO2A1, SLIRP, SMCO3, SMIM14, SMIM22,
SMN1, SMN2, SNRNP70, SOX12, SP8, SPC25, SPDEF, SPHK2, SPMIP8, SPTY2D1, SRARP, SRP14, SRPX, SRSF7, SSR3, ST14, STEAP2, STOX1, SUB1, SULF1, SUMF1, SUMF2, SUPT20H, SUSD2, TAF5,
TAPBP, TCAP, TECR, TES, TFAP2A, TGFB3, TGFBR1, TGM4, TGOLN2, THAP12, TLL1, TLR2, TLR5, TMEM11, TMEM126A, TMEM156, TMEM168, TMEM182, TMEM254, TMEM68, TMEM71, TMPRSS2, TMPRSS4, TNFRSF10D, TNFRSF6B,
TOB1, TOMM6, TOX4, TP63, TRA2A, TRAPPC2, TRMT10C, TRMT112, TRPC4AP, TRPM4, TRPM8, TRPS1, TSC22D3, TSPAN31, TWF1, TYW1B, UBE2E2, UBE2G1, UBE3B, UGT2B17, UTP15, UTP6, VANGL1, VCL, VCPKMT,
VIPR1, VPS35, VPS37A, VTA1, VTCN1, VWA1, WASHC3, WDR83OS, WFDC1, WNT7B, ZBTB10, ZBTB46, ZBTB8A, ZFPM2, ZGLP1, ZMYND19, ZNF18, ZNF207, ZNF300, ZNF385A, ZNF385B, ZNF510, ZNF552, ZNF567, ZNF577,
ZNF580, ZNF626, ZNF746, ZNF776, ZNF814, ZNF879, ZNHIT3, ZWILCH
